Organism: Homo sapiens
Source: Gene Ontology annotations
Aspect: biological process
Evidence codes: IDA direct assay; IEA electronic annotation; IMP mutant phenotype; ISS sequence or structural similarity

Genes annotated directly (4):
- ARHGEF2 (Rho/Rac guanine nucleotide exchange factor 2): involved in, ISS
- EPO (erythropoietin): involved in, IDA PMID:14569084
- PTGS2 (prostaglandin-endoperoxide synthase 2): involved in, IEA
- YBX3 (Y-box binding protein 3): involved in, IMP (occurs in intestinal epithelial cell) PMID:22711822

GO term: negative regulation of intrinsic apoptotic signaling pathway in response to osmotic stress
Any process that stops, prevents or reduces the frequency, rate or extent of intrinsic apoptotic signaling pathway in response to osmotic stress.
Identifier: GO:1902219
Synonyms: down regulation of intrinsic apoptotic signaling pathway in response to osmotic stress; down-regulation of intrinsic apoptotic signaling pathway in response to osmotic stress; downregulation of intrinsic apoptotic signaling pathway in response to osmotic stress
Parent terms: is a regulation of intrinsic apoptotic signaling pathway in response to osmotic stress; is a negative regulation of intrinsic apoptotic signaling pathway
Regulates: negatively regulates intrinsic apoptotic signaling pathway in response to osmotic stress
